Organism: Arabidopsis thaliana
Source: Gene Ontology annotations
Aspect: molecular function
Evidence codes: IPI physical interaction

Genes annotated directly (1):
- FU (kinase family with ARM repeat domain-containing protein): enables, IPI with TES PMID:24146312

GO term: kinesin binding
Interacting selectively and non-covalently and stoichiometrically with kinesin, a member of a superfamily of microtubule-based motor proteins that perform force-generating tasks such as organelle transport and chromosome segregation.
Identifier: GO:0019894
Parent terms: is a cytoskeletal protein binding
